GO term: antioxidant activity
Species: Candidozyma auris
Database: Gene Ontology annotations
Description: Inhibition of the reactions brought about by dioxygen (O2) or peroxides. Usually the antioxidant is effective because it can itself be more easily oxidized than the substance protected. The term is often applied to components that can trap free radicals, thereby breaking the chain reaction that normally leads to extensive biological damage.
Identifier: GO:0016209
Parent terms: is a molecular_function
Child terms with annotated genes: glutathione-disulfide reductase (NADPH) activity (1); peroxidase activity (17); superoxide dismutase activity (4); thioredoxin-disulfide reductase (NADPH) activity (1)
Aspect: molecular function
Evidence codes: IEA electronic annotation

Genes annotated directly: enables, IEA (9):
- B9J08_000543
- B9J08_000645
- B9J08_001106
- B9J08_003437
- B9J08_004003
- CJI97_000647
- CJI97_001500
- CJI97_003511
- CJI97_004020

Further genes annotated to more specific terms (16):
CJI97_002475, CJI97_001516, CJI97_001911, B9J08_002143, CJI97_004459, CJI97_001841, B9J08_001744, B9J08_002001, CJI97_003892, CJI97_000530, B9J08_001814, CJI97_003516, B9J08_004396, B9J08_004518, B9J08_002366, B9J08_003442
